PMC8200445-JCSM-12-629-s002.xlsx-RET Vs disuse-Unnamed 21 RET
Homo sapiens, Enrichr library Rummagene kinases

Study: PMC8200445
Set type: gene sets mined from supplementary tables of open-access papers
Resource: https://rummagene.com/

Genes (78):
DMPK, PRDX1, PRNP, ANGPTL2, EZR, MYL12A, GPX4, TGFB2, ALDH1B1, MAGED2, PRUNE2, CYLD, AGFG1, MLF2, PLCE1, BLCAP, SOD1, PRKAR1A, ANKRD1, AMPD3, TNFAIP3, MRAS, ARPP19, CELF2, FADS3,
RAB11FIP3, CLOCK, GBP1, SERINC3, HABP4, CHRND, TCTA, DHRS7, LIMK2, CDC42EP3, TGFB3, TEP1, NINJ1, KIF13B, CAPNS1, LETMD1, OSBPL8, LMO7, SMAD9, KIFAP3, PFKP, CCN1, STK38L, MTSS1, ARHGAP12,
CRELD1, CTTN, UBE2E3, FST, IRF7, S100A13, SLC7A6, CHRNA1, CREG1, GPX3, GADD45A, GBP2, MYL12B, SLC5A1, KDM7A, LGMN, ABHD2, PPIA, PSAP, CCNG2, CD63, GLG1, HSPB3, YPEL1, MYOG,
SLPI, MYBPH, GBP3
